immune response-inhibiting cell surface receptor signaling pathway
Bos taurus, Gene Ontology annotations

The series of molecular signals initiated by an extracellular ligand binding to a receptor on the surface of the target cell capable of inhibiting an immune response.

Identifier: GO:0002767
Synonyms: immune response-inhibiting cell surface receptor signalling pathway
Parent terms: is a immune response-inhibiting signal transduction; is a immune response-regulating cell surface receptor signaling pathway
Child terms with annotated genes: natural killer cell inhibitory signaling pathway (1)
Aspect: biological process
Evidence codes: IBA biological aspect of ancestor

Genes annotated directly: involved in, IBA (9):
- FCAR (Fc alpha receptor)
- A0A3Q1LWA7
- NCR1 (natural cytotoxicity triggering receptor 1)
- A0A3Q1LRK4
- KIR3DL2 (killer cell immunoglobulin-like receptor, three domains, long cytoplasmic tail, 2)
- E1BNM1
- G5E5B4
- LOC100852061 (killer cell immunoglobulin-like receptor 2DS2)
- KIR3DS1 (killer cell immunoglobulin-like receptor, three domains, short cytoplasmic tail, 1)

Further genes annotated to more specific terms (1):
- CLEC12B (C-type lectin domain family 12 member B)
